Organism: Dictyostelium discoideum
Source: Gene Ontology annotations
Aspect: cellular component
Evidence codes: IBA biological aspect of ancestor; IDA direct assay; ISS sequence or structural similarity

Genes annotated directly (7):
- 5NT (hypothetical protein): is active in, IDA PMID:6257740
- cadA (calcium-dependent cell adhesion molecule-1): is active in, IDA PMID:8663243; IBA
- csaA (cell adhesion molecule): is active in, IDA PMID:6191197
- dhkA (HisK family protein kinase): is active in, IDA PMID:10373524
- gmsA (hypothetical protein): is active in, ISS PMID:12963116
- tgrB1 (IPT/TIG domain-containing protein): is active in, IDA PMID:24490801
- tgrC1 (IPT/TIG domain-containing protein): is active in, IDA PMID:24490801; IBA

Genes annotated directly: is active in, IBA (35):
- ada (adenosine deaminase)
- cad2 (hypothetical protein)
- cad3 (hypothetical protein)
- DDB_G0278393 (immunoglobulin E-set domain-containing protein)
- DDB_G0281325 (hypothetical protein)
- DDB_G0284807 (EGF-like domain-containing protein)
- DDB_G0289561 (hypothetical protein)
- DDB_G0289747 (hypothetical protein)
- tgrA1 (immunoglobulin E-set domain-containing protein)
- tgrA2 (immunoglobulin E-set domain-containing protein)
- tgrA3 (immunoglobulin E-set domain-containing protein)
- tgrA4 (immunoglobulin E-set domain-containing protein)
- tgrA5 (immunoglobulin E-set domain-containing protein)
- tgrC2 (IPT/TIG domain-containing protein)
- tgrC3 (IPT/TIG domain-containing protein)
- tgrC4 (IPT/TIG domain-containing protein)
- tgrC5 (IPT/TIG domain-containing protein)
- tgrD1 (IPT/TIG domain-containing protein)
- tgrG1 (immunoglobulin E-set domain-containing protein)
- tgrH1 (IPT/TIG domain-containing protein)
- tgrI1 (IPT/TIG domain-containing protein)
- tgrI2 (IPT/TIG domain-containing protein)
- tgrI3 (immunoglobulin E-set domain-containing protein)
- tgrK1 (immunoglobulin E-set domain-containing protein)
- tgrK2 (immunoglobulin E-set domain-containing protein)
- tgrL1 (IPT/TIG domain-containing protein)
- tgrO1 (immunoglobulin E-set domain-containing protein)
- tgrO2 (immunoglobulin E-set domain-containing protein)
- tgrO3 (immunoglobulin E-set domain-containing protein)
- tgrO4 (immunoglobulin E-set domain-containing protein)
- tgrP1 (immunoglobulin E-set domain-containing protein)
- tgrQ1 (IPT/TIG domain-containing protein)
- tgrR1 (immunoglobulin E-set domain-containing protein)
- tgrR2 (immunoglobulin E-set domain-containing protein)
- tgrS1 (IPT/TIG domain-containing protein)

GO term: external side of plasma membrane
The leaflet of the plasma membrane that faces the extracellular side of the cell, including any protein embedded in, attached to, or peripherally associated with it.
Identifier: GO:0009897
Synonyms: external leaflet of plasma membrane; outer surface of cytoplasmic membrane
Parent terms: is a side of membrane; part of plasma membrane; part of cell surface
